EGR4 (Homo sapiens): relations recorded in MSigDB transcription factor motif sets

EGR4 controls expression of AAMP; ACE; ACTN1; ADSS2; AGAP1; AGAP3; AHNAK; AMMECR1L; AMOT; AP1G1; AP3S1; APLP2; APP; ARF3; ARHGAP12; ASB7; ATG12; ATL1; ATOSB; ATP1B2; ATP5MC1; BAHD1; BCL11B; BCL6; BCL6B.
EGR4 controls expression of BDNF; BHLHE40; BMPR2; C9orf72; CA11; CACNA1A; CACNA1E; CAND1; CD40LG; CDH2; CDK17; CDKN2C; CEP70; CGGBP1; CLSTN1; CLTC; CNNM4; CNOT6L; COL27A1; CORO1C; CRTC2; CRY2; CSRNP1; CX3CL1; DAGLA.
EGR4 controls expression of DCX; DIAPH1; DVL2; EFEMP2; EGLN2; EGR1; EGR3; EHBP1; EIF5A; ELAVL3; ELMOD1; ENOPH1; ERBB3; ERF; ERGIC3; ETF1; FAF1; FASLG; FEV; FKBP2; FUS; G3BP2; GABARAPL2; GABRB1; GIT1.
EGR4 controls expression of GLRA3; GNAI2; GNL1; GRB2; GRIN1; GSE1; GUCY1A2; HAS1; HDAC9; HMGN2; HNRNPDL; HNRNPR; HOXA2; HOXA7; HOXB7; HRK; HYAL2; ICAM5; IGF2BP1; IP6K2; JADE2; JPH1; KAT7; KCNA1; KCNB1.
EGR4 controls expression of KCNC1; KCND2; KCNH3; KCNIP2; KCNJ1; KCNN2; KCNQ5; KCNS2; KCNS3; KDM2A; KDM3B; KLF3; KLF3-AS1; KREMEN2; KTN1; L1CAM; LANCL3; LASP1; LEF1; LINS1; LRATD2; LRFN5; LRP10; LRRC4; LUC7L2.
EGR4 controls expression of MACO1; MADD; MAN2A2; MAP3K4; MAP3K5; MATR3; MEF2C; MMP1; MNT; MRPL14; MSI1; MYB; NAT8L; NFE2L1; NFYC; NLK; NPAS4; NRDC; NRGN; NSMCE2; NTN1; NTRK3; NUDT10; NUDT11; NUFIP2.
EGR4 controls expression of ORC4; OTP; OTX1; PABIR1; PABPC1; PCDH17; PCDHAC2; PCIF1; PCSK2; PDCD1; PDGFB; PIK3IP1; PITPNA; PITX2; PJA1; PLEKHG2; PLEKHH3; PLOD3; PNKD; POU3F1; PPP1R12A; PRPF3; PRR3; PSME3IP1; PTMS.
EGR4 controls expression of PTPN7; QRICH1; RAB2A; RALGPS2; RASGEF1A; RBBP6; RBM26; REL; RELA; RELB; RFX4; RHOB; RPS6KA3; RPUSD4; RRBP1; RSPRY1; RTL9; SAP130; SCAI; SEC14L1; SELENOF; SERTAD1; SH3BP1; SH3GL3; SH3KBP1.
EGR4 controls expression of SIK2; SIN3A; SLC22A17; SLC25A39; SLC25A5; SMAD3; SMYD5; SNAP25; SPTB; SRCIN1; SREBF2; STARD13; STC2; SUMO2; SUN2; SYNCRIP; TAF8; TBC1D10A; TBX2; TFAP4; TLE3; TLE4; TP53I11; TPGS2; TPM4.
EGR4 controls expression of TRA2B; TRIB1; TRIM55; TSR1; TTC9C; TUBA1B; TUG1; TXNDC12; UBASH3B; UBTF; UCHL3; VAX1; VGF; WASHC4; WDR44; WDR48; WNT1; XK; ZBTB2; ZFPM1; ZHX2; ZMYM2; ZNF232; ZNHIT1.
EGR4 has its expression controlled by ATF2; CREB1; E4F1; IRF7; PAX3; SRF [PMID 2072895, 2109185, 3127059, 3672127, 7624335, 8483478 and 11 more]; ZEB1.